Set: TG(14:0/22:6(4Z,7Z,10Z,13Z,16Z,19Z)/18:4(6Z,9Z,12Z,15Z))
Species: Homo sapiens
Database: Harmonizome dataset HMDB Metabolites of Enzymes
Link: http://www.hmdb.ca/metabolites/HMDB42925
Set type: metabolite
Association: protein-metabolite associations by manual literature curation
Measurement: association by literature curation

Genes (34):
LIPA, LIPG, LIPF, MOGAT3, APOE, MOGAT1, PNLIPRP2, MGLL, DGAT1, LIPE, SLC27A1, CPT1B, CPT2, DGAT2, PLB1, APOA4, CPT1A, APOA1, PNPLA3, CD36, CETP, CES1, MTTP, PNLIPRP1, APOB,
APOA5, PNLIP, LPL, PNPLA4, APOC3, CEL, LIPC, P4HB, MOGAT2
